# NCIH146 LUNG

Organism: Homo sapiens
Source: Enrichr library Cancer Cell Line Encyclopedia
Set type: genes highly expressed in a cancer cell line relative to other lines
Resource: https://portals.broadinstitute.org/ccle/home

Genes (368):
FXYD6, RUNDC3A, PGAM2, CIMIP1, LOC100507265, ESYT3, FRRS1L, SCN2A, SCGB1D2, KCNK17, KCNA1, FGF14, FRMPD4, CPEB3, PDE1A, KCNA4, ZNF385B, RGS7, EGFEM1P, DLX2, GCK, ZNF48, LINC00242, EYA1, TFF3,
UGT2B4, KLHL1, DTNA, PCSK2, NGB, CRMP1, HSPA1L, TMEM176B, CCNA1, MRTFB, RAB3C, INSM2, MAGEC2, DUSP26, NR2F1, ADCY1, ZNF428, CBLN2, NELL1, DCX, MRPL51, GUSBP1, PLEKHH2, LOC100128098, NTNG1,
RETNLB, PTPRZ1, CNTNAP4, ARX, PENK, ELOB, COL2A1, TXNL4A, CHIC2, MTCL3, ING4, LOC100129961, DOK6, HRH3, BHLHE22, CD177, ATP9B, FBLL1, CBFA2T2, SYN2, CYP7B1, INPPL1, ADGRL3, CD226, CCDC3,
CCDC39, ATP6V1C2, CABP7, LOC255167, LOC100506851, ROBO2, ACAA2, SPMIP6, DGKB, MS4A15, ERICH5, LOC100506858, MAP6, TAGLN3, GAD2, KLHDC3, SCG3, CACNA2D1, NKAIN2, KCNH3, TBCB, SOWAHA, RFX4, CDO1, DDC,
BAALC, CLC, KCTD16, RNF183, ANKRD34C, CDH7, RPRML, AQP4, LOC643529, CLVS2, GLT1D1, GHRH, ATXN8OS, SPAG17, PMCHL2, LOC100287813, LOC100287015, SLC12A1, INSM1, CCDC152, POU6F2, SLCO1A2, CNTNAP5, HDX, RELCH,
GFRA3, SLC18A1, FREM2, CDH9, TRMT9B, LOC100505920, RIMKLA, RAPGEF4, AMBN, KCNG3, CCDC34, SLC18A2, SLC35D3, SLC13A3, SP4, SPATA16, BTN1A1, LOC386597, CHL1, NMNAT3, SYT4, HFM1, ADCY8, HABP2, CELF4,
PCP4, NTS, IFT57, GALNT8, ATP6V1G2, ALDH1B1, PPFIA2, CFAP91, MAPK4, PIPOX, ZMAT4, FFAR4, TEX101, PON1, MAST1, CALN1, LOC100506247, SYNPR, CFAP276, CCDC89, MTMR7, TMEM178A, DIRAS2, KCNH5, SEC61A2,
MS4A8, ATP4B, PAK5, LGALS14, ADCY5, ZIC3, DUSP8, AMER3, STMN2, LOH12CR2, CHN2, HEPACAM2, MAP6D1, MINDY3, RIC3, PRL, GRIK3, LOC151658, CADM2, SV2B, DPYSL4, GBA3, DLX5, IMPG1, LINC00290,
ILDR2, AKAP7, SNAP25, EPHB1, CCKBR, SERTM1, TMEM207, DRP2, SNN, KLC1, DNAJC19, ODZ3, CSMD3, NXPH1, PEX5L, DHPS, MINAR1, LOC100505760, DPP6, LOC100128590, TAFA1, ELAVL3, CHST9, ERBB4, ACTL6B,
GRIP1, DLL3, SEZ6, TMEM108, KCNB2, DLX6, DPYSL5, TXLNB, KCNH8, SGTA, AKR1C4, STK32C, CNMD, AMER2, DCLK1, TMEM176A, GSTA1, TLL1, TRIM36, CLSTN2, KRT222, GALR1, TRMT61A, LOC100507194, AFM,
KCNMB2, EMILIN3, ALKAL2, SLC67A2, TIGD3, MTURN, RALYL, CSRNP3, TCERG1L, LMO3, RMC1, IGSF10, GUSBP5, STYK1, LRRTM4, DLK1, RPRM, CHL1-AS2, DYNC2LI1, DDX25, B3GALT2, PLCB1, RGMA, CLDN18, HS3ST6,
ADCYAP1, MC4R, COL4A6, TMEM31, FZD10-AS1, NEBL, CCM2L, TMEM35A, ADD2, ASCL1, DIPK2A, MEIOB, CDIN1, FZD9, HOXD1, LINGO2, ST18, KCNK3, GPRC5B, STXBP5L, CSTPP1, SCGN, MCF2L2, LOC100506798, RPS6KA6,
C22orf42, KCNK13, GPR12, NOL4, LOC100506126, SH3GL2, FOXP2, ABTB3, SLC6A3, TENM1, DACH2, IMMP1L, MUC15, SYN3, CCP110, C17orf100, NARS2, KALRN, PACRG, PLPPR1, AKAIN1, LINC00261, SYN1, PLD5, TRAT1,
TMEM74, EMX1, ST8SIA3, RAI2, FAM167A-AS1, RASGEF1B, ENY2, SRRM4, KLHL41, RBFOX1, IL23A, DAPL1, ACRV1, RGS7BP, PAH, LOC100507353, MAGEA8, LNX1, EPHA7, NEGR1, CACNA1A, GRIA2, CADPS, SBK1, KCNN2,
RAB26, MAGEB1, GNG4, RIPPLY3, ASXL3, TMEM163, CDKL2, PKIB, MAGOHB, MAGEC1, RIT2, AQP4-AS1, PKD2L1, ENHO, ST8SIA5, LRRC4C, NPW, ELAVL4
